Parkinson Disease 6, Autosomal Recessive Early-Onset
Homo sapiens, DisGeNET, all sources

UMLS: C1853833
Class: Disease or Syndrome

Score 0.3 or more (1):
- PINK1 (PTEN induced kinase 1)

Score 0.1 to 0.3 (1):
- PARK7 (Parkinsonism associated deglycase)

Score below 0.1, mostly text-mined (7):
PRKN SNCA ANK2 SKIL SLC6A3 SBNO2 SBNO1
